# NONHSAG050726

Organism: Homo sapiens
Source: miEAA, NPInter mature

microRNAs (22):
hsa-miR-340-5p, hsa-miR-320c, hsa-miR-190b-5p, hsa-miR-323a-3p, hsa-miR-369-3p, hsa-miR-425-5p, hsa-miR-381-3p, hsa-miR-320d, hsa-miR-410-3p, hsa-miR-199b-5p, hsa-miR-320b, hsa-miR-186-3p, hsa-miR-190a-5p, hsa-miR-181b-3p, hsa-miR-489-3p, hsa-miR-5688, hsa-miR-493-5p, hsa-miR-300, hsa-miR-409-5p, hsa-miR-495-3p, hsa-miR-494-3p, hsa-miR-4262
